Organism: Caenorhabditis elegans
Source: WormEnrichr library GO Biological Process 2018
Set type: genes annotated to a Gene Ontology biological process

Genes (93):
C04E12.4 mek-1 cdk-7 Y38H8A.4 cdk-2 cdk-9 cdk-1 E03H4.11 F23C8.8 W02B12.12 pink-1 ppfr-2 C54C8.3 efk-1 plk-1 mpk-1 pigk-1 let-502 dep-1 B0024.3 eng-1 cnep-1 C05C8.7 egl-15 mek-2
jkk-1 atg-4.1 F35F10.1 aak-1 gly-13 aak-2 C13B9.2 algn-12 cdk-5 ZK1053.7 sax-1 txt-2 ptp-3 pigu-1 Y50D4B.4 pgam-5 ZK632.4 gpaa-1 gakh-1 ckk-1 pptr-1 flr-4 bus-2 sad-1 vhp-1
C17D12.3 rsks-1 cdk-4 wnk-1 hpo-11 mbk-2 pig-1 kin-1 gly-12 unc-51 unc-43 serp-1.2 serp-1.1 C04E12.5 wts-1 prpf-4 gly-14 ppfr-1 dpy-11 ire-1 C27D6.11 pkc-1 age-1 egl-4 F28C10.3
tag-344 pat-4 stt-3 cdk-11.2 phka-1 lhpp-1 phkb-1 pptr-2 cdk-11.1 bli-3 png-1 cdk-8 lip-1 pdk-1 lit-1 K02E10.7 jnk-1 cdc-25.3

Gene set: kin-3
